# ABC-type peptide antigen transporter activity

Organism: Canis lupus familiaris
Source: Gene Ontology annotations
Aspect: molecular function
Evidence codes: IEA electronic annotation

Catalysis of the reaction: peptide antigen(in) + ATP = peptide antigen(out) + ADP + phosphate.

Genes annotated directly (1):
- TAP2 (transporter 2, ATP binding cassette subfamily B member): enables, IEA

Identifier: GO:0015433
Synonyms: ATP-dependent peptide antigen transmembrane transporter activity; major histocompatibility peptide transporter activity; peptide antigen-transporting ATPase activity
Parent terms: is a ABC-type peptide transporter activity
